Organism: Macaca mulatta
Source: Gene Ontology annotations
Aspect: biological process
Evidence codes: IEA electronic annotation

Genes annotated directly (2):
- ERCC1 (ERCC excision repair 1, endonuclease non-catalytic subunit): involved in, IEA
- SLX4 (SLX4 structure-specific endonuclease subunit): involved in, IEA

GO term: positive regulation of t-circle formation
Any process that activates or increases the frequency, rate or extent of t-circle formation.
Identifier: GO:1904431
Synonyms: positive regulation of telomeric circle formation; up regulation of t-circle formation; up regulation of telomeric circle formation; up-regulation of t-circle formation; up-regulation of telomeric circle formation; upregulation of t-circle formation
Parent terms: is a positive regulation of telomere maintenance; is a positive regulation of cellular component biogenesis; is a regulation of t-circle formation
Regulates: positively regulates t-circle formation
